STK4 (serine/threonine kinase 4)
Homo sapiens, KEA3, PhosphoSitePlus 2021 library

Content: substrates from PhosphoSitePlus

Substrates (14):
- ABL1 (ABL proto-oncogene 1, non-receptor tyrosine kinase)
- AURKB (aurora kinase B)
- BECN1 (beclin 1)
- FOXO3 (forkhead box O3)
- H2AX (H2A.X variant histone)
- H2BC3 (H2B clustered histone 3)
- IRF3 (interferon regulatory factor 3)
- ITGA2 (integrin subunit alpha 2)
- MAP1LC3B (microtubule associated protein 1 light chain 3 beta)
- MOB1B (MOB kinase activator 1B)
- PRDX1 (peroxiredoxin 1)
- STK38 (serine/threonine kinase 38)
- STK4 (serine/threonine kinase 4)
- TNNI3 (troponin I3, cardiac type)
